fatty acid metabolic process
Schizosaccharomyces pombe, Gene Ontology annotations

The chemical reactions and pathways involving fatty acids, aliphatic monocarboxylic acids liberated from naturally occurring fats and oils by hydrolysis.

Identifier: GO:0006631
Synonyms: fatty acid metabolism
Parent terms: is a lipid metabolic process; is a monocarboxylic acid metabolic process
Child terms with annotated genes: very long-chain fatty acid metabolic process (5); long-chain fatty acid metabolic process (7); fatty acid biosynthetic process (24); fatty acid catabolic process (7); lipoate metabolic process (3); fatty acid oxidation (3); unsaturated fatty acid metabolic process (1)
Aspect: biological process
Evidence codes: IBA biological aspect of ancestor; IEA electronic annotation; ISS sequence or structural similarity

Genes annotated directly (6):
- acb1 (acyl-coenzyme A binding protein): involved in, IBA
- etr1 (enoyl-acyl-carrier-protein reductase etr1): involved in, IBA; IEA
- pcs60 (acetyl-CoA ligase): involved in, IBA
- SPOM_SPAC22H12.03 (hydrolase): involved in, ISS
- SPOM_SPAC4H3.08 (3-hydroxyacyl-CoA dehydrogenase): involved in, ISS
- SPOM_SPAPB2B4.06 (uncharacterized protein): involved in, ISS

Further genes annotated to more specific terms (32):
acl1, acl2, cem1, cut6, elo1, elo2, etf1, etf2, fah1, fah2, fas1, fas2, hac1, htd2, ifa38, lcf1, lcf2, lip2, lip5, lsd90, mct1, myr1, ned1, oar2, ole1,
phs1, ppt2, SPOM_SPAC4H3.09, SPOM_SPBPJ4664.05, the13, the4, tsc13
